Organism: Mus musculus
Source: miEAA, miRPathDB GO Biological process mature

microRNAs (1):
- mmu-miR-16-5p

microRNA set: mitochondrial membrane organization
